Disease: autosomal dominant intellectual developmental disorder 53
Species: Danio rerio
Database: Alliance of Genome Resources disease annotations
Description: An autosomal dominant intellectual developmental disorder that has material basis in heterozygous mutation in the CAMK2A gene on chromosome 5q32.
Identifier: DOID:0080228
Synonyms: autosomal dominant mental retardation 53; INTELLECTUAL DISABILITY, AUTOSOMAL DOMINANT 53; MRD53
Parent terms: is a autosomal dominant intellectual developmental disorder
Evidence codes: IEA electronic annotation

Associated genes (1):
- camk2a (calcium/calmodulin dependent protein kinase II alpha): implicated via orthology, IEA based on CAMK2A (Hsa)
